GO term: interleukin-18-mediated signaling pathway
Species: Mus musculus
Database: Gene Ontology annotations
Description: The series of molecular signals initiated by interleukin-18 binding to its receptor on the surface of a target cell, and ending with the regulation of a downstream cellular process, e.g. transcription.
Identifier: GO:0035655
Synonyms: interleukin-18-mediated signalling pathway
Parent terms: is a cytokine-mediated signaling pathway; part of cellular response to interleukin-18
Aspect: biological process
Evidence codes: IBA biological aspect of ancestor; IDA direct assay; IEA electronic annotation; IMP mutant phenotype; ISO sequence orthology; ISS sequence or structural similarity

Genes annotated directly (6):
- Il18r1 (interleukin 18 receptor 1): acts upstream of or within, IMP PMID:10227969 | involved in, ISS; IBA; IEA; ISO
- Pik3r1 (phosphoinositide-3-kinase regulatory subunit 1): involved in, IEA; ISO
- Il18 (interleukin 18): acts upstream of or within, IDA PMID:15843532 | involved in, IDA PMID:30392956; IEA; ISO
- Pdgfb (platelet derived growth factor subunit B): involved in, ISO
- Akt1 (Akt serine/threonine kinase 1): involved in, IEA; ISO
- Il18rap (interleukin 18 receptor accessory protein): acts upstream of or within, IMP PMID:15843532 | involved in, ISS; IBA; IEA; ISO

Genes annotated directly: acts upstream of or within, ISO (6):
Casp1, Gsdmd, Nlrp3, Nlrp6, Casp3, Nek7
